# TET1 (tet methylcytosine dioxygenase 1)

Organism: Homo sapiens
Source: TFLink, small- and large-scale evidence

Targets (1163):
MEST, MEF2B, RNASEH2C, CALCB, FBXO38, ING4, UBR4, ETFA, RAPGEF2, SDCBP, AFF1, GAPVD1, FAM135A, SMARCA5, PRH1, RHOT1, LRRC8A, TRIM36, TOM1L2, POC5, CAD, GINS1, ABCB9, CAND1, MED26,
BRCC3, PROM1, TM9SF4, KLHL8, NDUFB9, MAPK14, NFKB2, CNDP2, ARHGEF3, RPS4X, C1orf105, NR2C1, CYB5D1, CDK12, ZRANB3, ZIC4, BSCL2, CNPPD1, ZFYVE27, RGMA, SRSF3, DROSHA, HPSE, MACF1, CTNNA1,
PCDHGC4, PHRF1, PPP1R42, TPMT, LRP6, FOXD1, NSA2, GOSR2, TMEM38B, RAB11FIP4, FAM219A, HMGB3, ENKUR, PIP5KL1, GRK4, FSIP1, TRMT1, WARS2, KDM1B, ANKFY1, SLCO3A1, TMEM59, DPCD, ACAP3, CYRIB,
GCA, SKIC3, GYS1, POLL, NTNG2, ERGIC2, NDUFA7, SLC50A1, CABLES2, PDHX, ZC3H4, ABRAXAS2, INVS, MRPL45, TMEM237, UBE2A, ASXL1, RPRD1A, WDR19, NKAIN4, PRPSAP1, ZNF547, PSME4, CAND2, EIF3D,
MRPS7, GGA3, RNF20, MTHFD1, NR2C2, PDHB, CD37, SKIC2, ADISSP, TRERF1, UBE2F, BOLA1, UQCC1, EHHADH, PUSL1, HJURP, FOSB, OARD1, CACYBP, ABCF1, BUD23, CHFR, OXR1, B4GALNT3, SIKE1,
ZSCAN25, VMAC, PIPOX, PRKAG2, MORF4L2, BCAR3, SHLD3, OSBPL2, TMEM258, HLA-DMA, MAPKAPK5, MRPL50, HEXIM1, LMX1B, RUVBL2, TRMT1L, SLC15A4, ZNF286A, CCDC83, EIF1AY, AGBL3, IBTK, STK40, HECTD3, FAM111A,
PIH1D2, SMIM20, SLF1, PTPN1, STAP2, ZCCHC8, H2AZ2, EDA, MTF2, ATP6V1H, LRRC42, ALKBH3, PRDX1, SELENON, PDZD7, TFAP2A, ZNF614, ISOC2, ANKMY1, KIAA0825, CNOT3, EIF5, FTH1, AGFG2, PCMTD1,
PRPF3, RAP1GAP2, RPL18A, TTC23, ZFPL1, GMPPA, ETF1, WDR36, HAUS2, PLSCR2, EGFLAM, ARHGEF40, DNAAF3, OGFOD2, SMG5, METTL25, PGM1, ZBTB42, DHX40, TSNAXIP1, ACADSB, ME2, PAN2, CFAP418, XPC,
RGS5, PDE4D, CNOT11, TTC32, CFAP206, NFU1, DNAJC27, RMND1, SC5D, ZFC3H1, ZNF771, YOD1, TLE4, MDH2, DRC4, IRF3, MICOS10-NBL1, RPL27, WDR77, COPB2, RBMXL1, LIN7B, PCTP, EDC4, TTC7B,
NATD1, EXOC8, DAB2, C5orf22, ALG10, RAB6A, PEX26, PURG, TMEM41B, GASK1A, TMEM132A, MAPK4, SELENOV, PPP1R35, ANXA4, SSBP3, SRSF10, VPS26B, NEDD1, PLEKHG2, TCF4, STARD7, SPNS1, YBX3, MRPL22,
MED11, FBXL5, AKR1B1, SLU7, MCOLN3, SARAF, PHF12, SMNDC1, PDE8A, ZNF805, TP53, RPL35A, FCSK, C19orf47, GOSR1, MPHOSPH6, ANAPC5, EFHC1, LARP4, SLC35D1, CDC6, RC3H2, CCDC59, THNSL1, NFYC,
CUL3, UGP2, LHFPL4, LDHA, SETDB2, GPX8, QTRT1, ZKSCAN5, ZKSCAN7, GRB2, STIL, MTFR1, PPCDC, MYO9A, ELK4, CAB39L, RTN4IP1, ZNF300, TSPYL1, MIF4GD, GPHRB, UBE2Q2, LIN7C, COPS8, SPDL1,
ARL6, RAB32, MAP3K7, FOXP4, SAE1, COA7, NAA38, ZNF329, PRR4, MYL3, THEM4, MARCHF7, NOL4, LCMT1, PIK3R2, NCBP1, SPTLC1, ARHGEF12, ITGAE, CTR9, FKBP3, COX7B, DST, GALK1, TAF12,
SLC12A8, POLR3D, RXRG, TCEANC2, PCED1A, MIDN, ZNF189, METAP1, RAD9A, HNRNPH3, NFATC2IP, TATDN1, THADA, OSBPL1A, ATE1, NCAPD3, LMBRD2, PGAP4, CUX2, AGA, SLC25A35, RPL3, DKKL1, NPY5R, EPG5,
ZNF77, TMEM115, OCRL, HSBP1, UROD, RGL2, ITFG2, TUBB4B, GSPT1, EPHB4, TXNL1, RANBP10, SWT1, PDIA4, SPTB, NONO, DENR, PDZD2, ZFAND2A, PRKAG1, CUL2, RICTOR, QRSL1, AKAP11, NAP1L4,
GRPEL2, CTCF, ZNF839, BZW1, LRP1, DTX4, CRTC1, SCRN2, USP16, TBC1D8, ZNF568, RWDD1, MCM6, RFC5, TIPRL, GPATCH4, ZZZ3, SAC3D1, CENPV, NELFE, NFE2L2, TMEM209, MYO3A, SUMO2, IMP3,
CPTP, RPL29, RPS9, OGFOD1, SKP2, TMEM217, IL23A, TPM4, RFESD, ZNF782, CTDP1, STX18, CLCN7, RBM39, EME1, OXNAD1, SERP1, CFLAR, VTI1B, TXNDC12, DRG2, NAE1, KLHDC10, RIPK2, ITPKA,
SRP19, PPP1R12A, LRRC28, JAG1, SELENOF, WDR70, SREK1, SLC12A2, NOP14, RNF167, PELI3, ILF2, ZEB2, BCL2L12, C9, PCCB, TXNIP, PDRG1, PKIB, ZCCHC4, CTTNBP2NL, PCDH9, ORAI3, KCTD13, ACOT13,
CENPA, FAM110B, POM121, PSMF1, NUP210, LRRC57, SIPA1L1, SPRTN, RALY, ZNF675, PCSK7, RAD50, EPB41L2, AMN, KIN, SBNO1, CREBZF, GALK2, DNAH2, COXFA4, DGAT1, RANBP6, MED21, TARS2, HDHD2,
FNIP2, GPR108, THAP2, INKA2, BORCS5, MOB1B, MIS18BP1, GALNT13, CTH, CDCA7, ATF7, ZNF850, RPL36, TMEM200C, CHUK, MRPL48, THNSL2, STMN3, DCBLD2, DCPH1, MTFMT, RGS9, RDM1, USP54, TRAPPC2B,
CLP1, CHCHD7, RO60, RPL5, ARFGAP2, UCK1, GPHRA, SPAG8, BEND3, CASC3, PIK3R3, RPS6, G2E3, IGSF9, C14orf39, MED1, TPRKB, TDP2, SMARCE1, RAD21, WDR26, HAGH, RSPH3, TMEM39B, KIAA0753,
GDI2, PARP6, MERTK, C1orf74, DHFR2, RNF187, WNT9B, TRAPPC13, TNS3, C5orf24, SYNRG, TTYH1, CNPY2, TUBG2, TNFRSF21, SMARCD2, MON2, PPM1K, NPTN, WASHC4, RPS27, DSE, RNF214, HACD2, GATAD2A,
ZNF846, NDUFA11, COL9A1, TMEM266, MEMO1, PXMP2, ARFGAP3, VPS16, GPR6, GPR161, CAMLG, YTHDF2, CHTF18, BRPF1, NANP, POLR1A, TBC1D19, RPL26L1, C6orf89, EML6, TRIM41, CDC25A, NINL, CPNE4, DPP9,
ZKSCAN2, CPSF2, SNX1, PIGC, KYAT3, C20orf96, COPS7B, ZNF793, YJU2B, C5orf52, TSPAN31, RCAN1, SMDT1, PLS1, KIAA1586, SSH2, UCHL1, IKBKG, GSAP, PSTK, WNK3, NFYA, LAMC1, CA9, CARMIL1,
METTL2B, ENPP3, MRPL57, DDX1, GPX1, COASY, PKIA, KIF3B, MCM9, NUF2, AGPS, CFAP77, STYXL1, ANKH, LTBP4, SLC39A3, SPC25, CCDC8, CMAS, DHX15, XPO1, NPM1, RPS24, LANCL2, GARNL3,
COPG2, RIBC2, BMS1, REV3L, CBX7, ZNF714, RAPGEF6, RASGEF1B, VPS13B, TAOK2, H2AZ1, KLHL3, ASIC1, MTRF1L, DAZAP2, COX4I1, TSTD2, EIF4A1, RPS19, DRC3, TTBK1, TAF7, CENPH, BTF3L4, RBM15,
NIN, GLRX3, PTH1R, ZBED8, ONECUT1, BBX, PLAG1, ZBED11, HDDC2, AGO2, TADA3, PXYLP1, KIF1C, ARPC4, TRPC7, COPS7A, KIAA0930, SYCE2, DDIAS, PDE4A, ZNF544, PDLIM7, ZBTB35, MAZ, HIVEP1,
GPM6A, SAMD8, MTMR4, CCT8, WBP1L, GTF3C6, UBE2I, HSD11B1L, ARPC4-TTLL3, HMCN1, TUBGCP5, NEO1, GALNT17, PARPBP, H4C1, TMTC4, SFXN3, NDUFS7, PDXDC1, UCHL5, DHX37, EMC8, SMPD1, TRMO, MRPS23,
TYRO3, TATDN3, CCDC14, TRDMT1, SF1, BNIP2, JOSD2, ZNF529, ATP8A2, ZYG11A, EVX1, PRSS35, ALG11, BANP, TEX9, TBC1D22B, CTTNBP2, TOMM7, SDHB, RAD54L, CDC42BPA, RASSF1, DZIP1L, TUBB2B, TNIK,
EIF2A, SEC62, RANGAP1, HSPA4, FMO5, EZR, NCAPG, RPE, EIF2D, SLX4IP, NEK1, ABHD17B, DNAJC30, SLC43A1, FGD6, AP1G1, CHAF1A, SART1, TADA1, TMOD3, CSTF2T, PSMC3IP, SCCPDH, FEN1, TMEM79,
CWC22, SEC22C, GATA6, DOCK3, POLE, DLEU1, CKAP2, MMS22L, CNP, TBC1D14, AKAP1, IFT25, MKKS, NEMP1, MPND, ZMYM6, TNRC6B, RPS15A, RNF225, ENOSF1, IREB2, CENPU, SIX4, FERRY3, ZNF224,
PDCD7, UBXN4, NDUFA12, RPS11, NALF1, ZSCAN32, ZSWIM4, RPL10A, TMCC2, H3C1, LHX1, DRC9, SVEP1, RPL12, SKA3, NTM, LETMD1, CUL4B, TOMM22, COPS2, ZNF335, BANK1, TANK, TIMM22, ELMOD2,
APIP, GEM, TNRC6A, ABHD16A, JAKMIP2, LSM5, TACO1, NDUFB1, RPP40, DNAI1, PITPNC1, ATP5F1C, MAIP1, UBE2F-SCLY, VDAC3, TTLL12, FAHD1, UPF3A, IMMP2L, CNIH3, RPS7, TNFRSF11B, CNIH2, AP1B1, TRIM23,
DPY19L4, ANKRD54, NCDN, BCAT2, WARS1, TFAP2C, NOX4, CCNC, CCT7, RBBP9, ABCD3, ELAC2, MRPS14, ERICH6, HNRNPH1, TXNDC17, VMP1, PEX16, ACOT7, MAX, TSC22D2, FRYL, KCNN2, VMA12, CDK11A,
KYAT1, FNDC3A, ASH2L, FBXL13, MRPS31, SLC25A11, TRAPPC2, COG2, NFYB, DRC8, RPL24, PMF1, TIMM9, ATF2, TMEM222, CSNK1G1, SRFBP1, MICOS10, RPL23A, NREP, PFKFB2, TMX1, NFIB, CFL1, TOR1AIP1,
KIF22, TRIM68, PTGES3, NUDT21, HAPLN4, NKAPD1, SORD, CRBN, GATA4, INTS11, SEC61A1, TJAP1, SLC29A1, FOXN2, CFAP410, CCNG2, ZNF174, C9orf85, PYROXD1, YY1, SMAD4, CLIC4, BUD13, SFR1, TLL2,
LOC102723971, AKT3, HMGCS1, NOL3, RAD51AP1, CSPP1, ADPRH, PTGR2, LARP7, QRICH1, FDPS, TP53RK, CLCN3, ZNF548, MVB12A, GATAD1, SMC4, MECOM, RUFY2, MRPL51, ADM2, NSUN3, RHOG, ACTN3, PREX2,
CARD8, SSR1, DMAP1, SPAG16, PLA2G4C, NCAPD2, MYC, PPP2R3B, ADGRV1, NSL1, IFT80, CALB2, ZNF487, EXOSC9, PPP1R15B, HUWE1, RAD23B, PLAC9, DUSP28, RBM25, ZNF410, TMEM120B, TOMM20, PI4K2A, MATCAP2,
NEXN, WDR25, GLOD4, MNT, NDUFAF1, MAP3K13, SOX30, BCL6, TMEM169, MRPL27, RPS28, DGCR8, TSPAN12, ZSCAN23, TAB3, ROGDI, ZNF260, GRM1, ZGRF1, HYDIN, DCTN1, ALKBH8, ABI1, PTK2B, TRIP10,
PIGX, RNF185, SELENOH, PLD3, PTTG1, NOL11, MYEF2, TARDBP, TNPO1, HS2ST1, KIZ, ARF3, WDR11, DCAF8, DPH3, PDE6D, SNRPE, CYTH2, DNAJC24, SMC1B, GFPT1, EPS15L1, COPS5, DECR2, TYW5,
CHRNB4, ST3GAL4, LTV1, CEP19, BRD2, STRIP2, NOTCH3, TRIM69, TTC21B, HERC1, SNX2, ANLN, SLC25A16, RELCH, ATF7IP, ACAN, LRRC8E, MAF1, ZYX, PPFIA2, TIA1, RPUSD1, MFN2, FADS2, SHARPIN,
DCAF16, KIAA0319L, NUP37, RASAL2, DLG4, MED23, STRIP1, TZMP1, RTTN, PECR, ADAT1, LACC1, MLLT1, TOPBP1, ZNF787, FAM222A, PAIP1, BARX1, ANGPTL6, RPS6KB2, BIRC2, PIGN, MRM3, POLDIP2, TMEM9B,
AURKAIP1, ARLN, ATF7-NPFF, SNRNP70, ARHGAP26, VEZT, IKZF5, C2orf42, PDZRN3, HSPBP1, MICOS13, FANCM, ZDHHC24, POU4F1, PGBD1, MAGOHB, ARHGEF39, ARHGEF4, CSNK1G3, ATP5PB, SLC17A7, CACNB2, ERCC6L2, FUS, KIAA0586,
SRRM2, PFDN4, USP47, POLA1, TASOR2, TMEM254, MRTO4, ZNF136, CERS2, PRLHR, SMIM13, NEK2, STK17A, ZFAND6, NAA35, INCA1, PTRH2, ATP7B, ARL1, RNPC3, SLC27A6, AURKB, PPP2CA, TMEM18, NUDT2,
SNX11, C17orf75, MANBA, RPS3A, FBXO7, EMC1, IL5, TCF3, HS6ST3, ATG16L1, DGCR2, G6PD, SELENOT, PUF60, PPP1CC, TDRKH, PPP4R3B, OFD1, TAS2R14, CHD7, RMDN1, PANK1, NCOA4, AGL, ACYP2,
PSMD5, UBR3, CDC5L, EIF4A2, ARSK, LYRM2, ZNF829, PPFIBP1, COIL, GFM2, LSM2, FXYD5, ZNF554, PPM1G, TMEM33, BCLAF1, TRIM35, RAB1A, SIRT1, GTF3C5, RPS26, NAV2, ICA1, OTULINL, MZT2B,
SENP8, ETHE1, LRSAM1, NBPF12, SHPRH, MTCP1, ATR, NKTR, GTPBP3, PITPNM2, CDCA5, SF3B5, CASP9
